Organism: Homo sapiens
Source: miEAA, NPInter mature

microRNAs (1):
- hsa-miR-106a-3p

microRNA set: CTD-2576F9.2
